SATB2 (Homo sapiens): relations recorded in MSigDB transcription factor motif sets

SATB2 has its expression controlled by CRX; E2F1; E4F1; FOXF2; FOXJ2; FOXO1; FOXO4; FOXQ1; GATA1; GATA3; HNF1A; IRF8; MAX; MECOM; MEF2A; MYC; NFE2L1; POU2F1; SOX5; ZHX2.